Structure: lineage NB1-2 primary interneuron
Species: Drosophila melanogaster
Database: Alliance of Genome Resources curated wild-type expression
Description: Any primary interneuron (FBbt:00052517) that develops from some neuroblast NB1-2 (FBbt:00001384).
Identifier: FBbt:00001461
Synonyms: 1-2I
Parent terms: is a NB1-2 lineage primary neuron; is a primary interneuron

Genes expressed here (1):
- vg (vestigial): (embryonic stage 17, immunohistochemistry) PMID:18697219; (embryonic stage 16, immunohistochemistry) PMID:18697219; 1 more
